positive regulation of bone mineralization (GO:0030501)
Mus musculus, miEAA, GO Annotations mature

microRNAs (1):
mmu-miR-29b-3p
